# PIP(18:3(6Z,9Z,12Z)/18:0)

Organism: Homo sapiens
Source: Harmonizome dataset HMDB Metabolites of Enzymes
Set type: metabolite
Association: protein-metabolite associations by manual literature curation
Measurement: association by literature curation

Genes (80):
ACAP1 ASAP1 ATP10A ATP10B ATP10D ATP11A ATP11B ATP11C ATP8A1 ATP8A2 ATP8B1 ATP8B2 ATP8B3 ATP8B4 ATP9A CAVIN2 INPP5D INPPL1 PIGA PIGB PIGC PIGF PIGG PIGH PIGL
PIGM PIGN PIGO PIGQ PIGS PIGT PIGU PIGV PIGW PIGX PIGY PIGZ PIK3C3 PIK3CA PIK3CB PIK3CD PIK3CG PIP4P1 PIP4P2 PISD PITPNA PITPNB PITPNC1 PITPNM1 PITPNM2
PITPNM3 PLA1A PLCB1 PLCB2 PLCB3 PLCB4 PLCD1 PLCD3 PLCD4 PLCE1 PLCG1 PLCG2 PLCH1 PLCH2 PLCXD1 PLCXD2 PLCXD3 PLCZ1 PLEKHA8 PLSCR1 PLSCR2 PLSCR3 PLSCR4 PLSCR5 PLTP
PREX1 PTDSS1 PTDSS2 PTEN TPTE2

Link: http://www.hmdb.ca/metabolites/HMDB09993
